# PMC4684904-mmc5.xlsx-ESFishger FDR 005 127 Up genes-Supplementary Table 4 Differentially Expressed Genes In Influenza Infection At FDR 0 5

Organism: Homo sapiens
Source: Enrichr library Rummagene signatures
Set type: gene sets mined from supplementary tables of open-access papers
Resource: https://rummagene.com/

Labelled up (129):
MYL12B BLVRA JUP HESX1 IFIT1 MICA SERPING1 APOL1 GADD45B H1-10 DUSP5 APOL2 RTP4 CASP7 PDHX BST2 IFI27 MDK UQCRFS1 PSME2 MX1 ATF3 TMED1 MAD2L1BP RRM2
MRPL44 SLC43A3 EIF2AK2 RBMS2 LGALS3BP MX2 DRAP1 KCTD14 FEN1 IFI27L1 ATP5MC3 TNNT1 IRF7 RSAD2 GBP3 IFI44 EHD4 P2RY6 MIIP IFI44L PARP12 PHF11 ZNF267 RPS6KC1 MT2A
CYP2J2 EMP1 SQLE RTCA IFIT2 IFIT1B CMTR1 IFI27L2 GCH1 OASL ARF4 SEPTIN4 TUFT1 STAT1 TMEM51 KIF23 POMP DHX58 H2BC5 SPATS2L CDKN1A OAS3 FADS1 UQCRFS1P1 TCEAL9
MYL12A LAP3 GBP2 DEPP1 ZWILCH CUL1 APOL6 TSC22D1 TRMT5 NAPA XPNPEP1 IFIT3 TXNL4B XK GBP1 NSL1 CAPN2 RRAS IFI35 TAP1 UQCR10 PGAP1 OAS2 MT1X ADPRH
IL15RA MTHFD2 TBPL1 FHL2 XAF1 ISG15 IFIH1 SAMD4A GPD2 TMPO YWHAE LY6E CYP51A1 ST7L ZCCHC2 OAS1 SCARB2 MICB SCO2 CXCL10 DDX60 EMC7 HERC6 BTG3 ZBP1
DNM1L EPHB2 RAB8A CD38

Study: PMC4684904
